# ZNF664 (zinc finger protein 664)

Organism: Homo sapiens
Source: ChEA3, Enrichr query co-occurrence library
Content: the 300 genes that most often appear with the factor in gene lists submitted for enrichment analysis

Co-occurring genes (299):
NCOA3, CTDSP2, PXDN, EPRS1, BHLHE40, EGR1, NUCKS1, SLC38A2, HHAT, GNPDA1, SLC38A1, ITM2C, LRIG1, BCLAF1, HNRNPA2B1, PRKCSH, CDK6, TRAF3, DDR2, PDPK1, HOOK2, SLC25A21, ITGB1, HSPA8, HSP90AA1,
SOX4, TPM1, HNRNPU, SLC22A5, GNAS, MRPS7, TNPO1, TP53INP1, HMGB1, YWHAZ, HOOK1, EIF4G2, TMBIM6, DPYSL2, DDX5, CCND1, KIF5B, TMPO, CSDE1, CHD6, EIF4A2, ATP1B1, FAT1, CHD9, TFRC,
PRNP, DDIT4, TMEM123, EEF1A1, KPNB1, QKI, ZFHX3, NRIP1, HIPK2, ALDOA, IL6ST, TTC3, CCDC92, RHOBTB3, SPTBN1, DHX15, MSI2, RAD23B, ACTG1, HECTD1, TXNIP, APP, B2M, PHLDA1, LCOR,
TBL1XR1, PRRC2C, RTN4, EIF5, IGF1R, HIF1A, KLF6, KTN1, WNK1, SRSF1, PIK3R1, HNRNPH1, BBX, AHNAK, CLTC, PTPRF, SFPQ, TMED2, ACTB, TEAD1, CALM1, APLP2, THBS1, PALLD, ATP1A1,
ETS1, AZIN1, NAP1L1, ZBTB38, TM9SF3, MBNL1, DDOST, EEF2, TOP2A, RPS24, NFIB, MLF2, CANX, MCL1, JUN, POLR1G, ZFP36L2, MATR3, HMGCS1, DDX17, UHMK1, MACF1, BPTF, CITED2, CCNG1,
TUBA1A, FLNB, PPP1CC, PRSS23, MBD1, HNRNPK, HNRNPA1, SCARB2, ADNP, ID3, RPLP0, SYNCRIP, ERBIN, CBX5, ALCAM, ZKSCAN1, SERPINB8, KMT2C, IRF2BP2, PITRM1, KPNA2, ENAH, IDH1, STAG2, PABPC1,
EFNA2, PBX1, PPP1CB, HSPH1, CADM1, LRATD2, LBR, SET, SMC4, WSB1, ZFP36L1, CLIC4, HIPK3, FASN, ZC3H11A, HSP90AB1, MELTF, PTP4A2, HP1BP3, MYH10, SPNS1, ADD3, MTCH1, SORT1, PTPN11,
PRKAR1A, RRM2, TUBB2A, TXNRD1, ID2, DEK, TOP2B, YWHAG, HOMER2, LASP1, MYC, DST, SLC7A1, AURKB, SRCAP, LPP, FNDC3B, FNBP1L, ATP2A2, ANXA2, NONO, ACTN1, GSE1, HNRNPR, CD164,
P4HB, SMIM29, LAMC1, HDGF, CORO1C, CD9, FOXO3, TSC22D1, SON, COLEC11, HNRNPDL, FGFR1, TOMM20, AFF4, YWHAQ, PAPOLA, G3BP2, MARCKS, HNRNPC, ABI2, VIM, SULF2, DDX21, H3-3B, DYNC1LI2,
SLC7A5, LUC7L3, NCOR2, PARP1, PEBP1, HMGB2, CCDC6, CALM2, CXXC5, CDKN1A, RAN, SERBP1, CTTN, NPM1, TMED10, NDRG1, VEGFA, MAP1B, PAICS, SRP9, TRIM2, HNRNPD, VCL, FTH1, PTMA,
TGFBR1, SMG1, RPS6KA3, TUBA1B, DNPEP, PTP4A1, TJP1, PRKDC, ANXA1, MKI67, VCAN, KLHL24, NEK7, CENPF, NSD2, DUSP4, PKM, ATRX, ATP2B1, SRSF2, DICER1, RPS23, MYH9, KRT18, CFL1,
STAT3, GSN, TARDBP, MAT2A, IRS2, ARPP19, LMNB1, CEMIP2, ABLIM1, ZNF217, NUCLEOLIN, JAK1, ENO1, TACC1, RDX, HSP90B1, CCT2, ZMYND11, ZMIZ1, FTL, NEO1, PFN2, RPL6, PLEKHA1
